peste-des-petits-ruminants virus: curated Gene Ontology annotations
Source: UniProt-GOA
Evidence codes: EXP inferred from experiment; ISS sequence or structural similarity

host cell cytoplasm (cellular component, GO:0030430)
- N (Nucleoprotein): located in, ISS

symbiont-mediated suppression of host ISG15-protein conjugation (biological process, GO:0039579)
- N: involved in, EXP PMID:31288481

symbiont-mediated suppression of host JAK-STAT cascade (biological process, GO:0039514)
- N: involved in, EXP PMID:31288481
